ZNF644 (zinc finger protein 644)
Homo sapiens, DoRothEA, low-confidence levels D and E

Confidence scale: A (highest, curated) to E (lowest, predicted from motifs or co-expression)

Confidence D, positive mode of regulation (420):
ARL5A, CCDC90B, TBX15, CLPX, RBCK1, DNAAF5, ZSCAN31, XPO6, RPL32P3, RNU6-1, ARID1B, THRB, ZC3HAV1, ANKRD26P1, EMILIN2, IQSEC1, UPF1, FLNB, LRBA, CRPPA, GNAI2P1, PPIAP16, RPS4XP19, RNU5B-1, BMERB1,
HMGN1P18, ZNF217, RHO, MED15, ASTN2, WEE1, ERI1, TMEM273, H4C8, ADGRB3, DDC, MYH9, RN7SL66P, BLOC1S4, AHI1, ZMYND8, CUTC, LINC00656, IRF2BP2, GSE1, TRIB3, AC011288.2, STRIP1, MIR3692, CNOT1,
THA1P, LINC00534, SLC25A37, BCL2L13, AFF3, AC127383.1, RTP3, PDLIM5, PRKAR2B, LINC01768, SQSTM1, DPF3, HERC1, AC019185.3, RN7SL862P, LINC02868, ZFP36L2, SLC34A1, PGD, B4GALNT4, RTF1, ADAMTS14, MIR3681HG, DUSP10, PLCL1,
ENC1, PNKD, UNC5A, NPM1P30, NCOA7, OTUD3, NTRAS, CMB9, MGRN1, CDYL, ARK2N, FHL2, H3-3B, CHCHD6, STAT3, AC113189.5, EXOC4, LEMD2, LYRM1, ANK3, DLGAP1, AKR1C7P, DDX60L, KIAA0232, TNFAIP3,
MEG3, FGGY, FAM117A, SNX9, STXBP5, NR3C1, MRPS22, USP34, CELF4, NAV2, SDE2, SPMIP3, GABBR2, TRIM69, TMEM150B, MTSS1, Y_RNA.364, LRRC61, IL10RA, RPGR, MAPRE3, LINC00824, NTPCR, GALM, RNA5SP404,
LINC01625, FAM184A, MACF1, FOXO3, PTPN7, MCAT, RP1, THADA, LINC, CTIF, ITGA8, MID1IP1, NCOA1, PVT1, TMSB4X, FBXW11, SUSD4, KCNH2, COX6CP13, RIN3, LINC02145, WDR11, FDPS, PPFIA4, RNU4,
EIF1B, ANO10, RERE, AC079305.11, H3-3A, VILL, AC002480.2, CPQ, VAPA, PCSK7, NSMAF, PTBP1, ANKRD33, RP6, SUSD1, DISP3, TNFAIP8, EDARADD, NEAT1, SLC7A8, FAM53B, OVAAL, AP3B2, CPLX2, PTTG1IP,
ZBTB14, ZNF280D, ICAM2, ST6GAL1, MVB12B, PDE4C, TBX6, TANC1, RHOH, LINC01287, PATJ, ITPR2, RABGAP1L, LINC01413, MIR1208, MICAL2, LRRC8B, LINC01816, LYSETP1, AC022210.2, ROCK2, ACAD9, FBXO42, ZNF318, MAD2L1BP,
ARPC3P5, PPBPP2, PLPP3, LINC01354, FPR3, FAM187B, ITPR1, FTO, LINC01498, MRPS27, RTN4, ZFYVE1, CHD4, NFIA, UBE3D, ARHGAP22, ZNRF1, ZMIZ1, PIP4K2A, F2RL3, ALDH1A2, SLC48A1, LINC00607, EVL, RHOBTB3,
RUNX1, OOSP1, LINC01344, EPAS1, AGPAT4, PTPN12, CFL1, ACSM3, SEZ6, EPB41, CCDC85C, TSPAN7, CAPN2, SREBF2-AS1, BAIAP2, SAMSN1, MORF4L1, PTP4A2, SHLD1, WSCD2, NFE2, KSR1, GTF2I, MME, CTBS,
LINC01089, SIPA1L3, KDM3A, TJP2, TGFBR3, AHSA2P, PRKCB, TM9SF4, LAPTM5, IL18RAP, MAP1LC3B2, SMYD3, METAZOA_SRP.177, POLRMTP1, PHACTR1, HBE1, LMOD3, GABRA3, LINC00243, KLF1, AP2S1, ZFPM2, SORBS1, VPS13D, CTD,
CDH23, NNMT, NBAS, RAPGEF5, MAP7, IZUMO1, AC006499.7, MRPL48, PDIK1L, SLC4A2, RPARP, LINC01132, AC012499.1, SLIT3, ANP32B, FOXP1, CCDC150P1, SIGLEC28P, TMEM70, LINC01754, PRAG1, DLGAP4, MTRF1, TNS3, PPP1R35,
FBXL19, ZDHHC14, SNX25, APBA2, KCNE4, INPP1, TBL1XR1, UTRN, MAN2A2, AC012513.4, MAPKAPK2, STK40, PTPRF, AC008155.2, SNOZ6.2, PLEKHF1, KCNK1, CFAP263, LUADT1, ADK, TARBP1, SH3BGR, IFIT3, WIPF3, ELF2P3,
ANK1, LDLRAD3, ITGA9, BCAS3, RPRD1B, ASCC2, PARD3B, DNAJB12, AC005083.1, WIPI1, RN7SKP249, C3orf86P, NAV1, MAPK8, TUBBP9, NACA4P, RELN, RNU7-1, ACSL3, CMTR1, PRKAR1B, LHFPL2, SPTBN1, XXYLT1, RAP1GAP,
LINC01412, RNY4P16, HEMGN, TBCD, CPEB4, ZDHHC13, ENOX2, PRPF31, ARMC3, PCBP1, NAPEPLD, C12orf76, VMP1, HGD, ST3GAL2, MYB, UTP11, MAD1L1, AC122136.2, LOC100421166, CD84, ADGRV1, EPC1, TH2LCRR, CCNY,
OR8G2P, MPDU1, PFKP, MIR145, KRT8P42, ASXL1, ERN1, PRKD1, AC016903.1, ARHGAP6, NFIX, TMEM161B, MSR1, MXI1, UBAC1, SLC22A23, BHLHE40, PDE9A, GTPBP2, CLIP1, LINC01485, CACNB4, CDCP1, PKNOX1, SCGB1D5P,
LITAF, CORO1C, NOS3, CLEC16A, WDR64, ABHD5, AC013472.4, VIS1, CPED1, COX6A1P2, RN7SL668P, LINC00963, TYW2, AC002366.3, PIGPP4, ASIC4, CCDC26, THRAP3, SECTM1, ELAPOR2
